Ldcd drivers, FerrDb: gene and evidence
Organism: Homo sapiens

LAMP3: LAMP3 induces lysosome-dependent cell death by impairing autophagic caspase-8 degradation in Sjögren’s salivary glands [LAMP3 promotes LDCD; validated; PMID 37096570]
HMGB1: HMGB1 Promotes Lysosome-Dependent Cell Death Induced Via Dry Eye by Disrupting Lysosomal Homeostasis [HMGB1 promotes LDCD; validated; PMID 39903181]
ADCY1: Thus, ADCY1 mediates CAD-induced signaling pathways leading to lysosome-dependent cell death without affecting cellular uptake of CADs or CAD-induced increase in the [Ca2+]c [ADCY1 promotes LDCD; validated; PMID 31285280]
NPC1: Increasing lysosomal cholesterol content by blocking the Niemann-Pick C disease protein NPC1 protects against lysosome-dependent cell death [NPC1 promotes LDCD; validated; PMID 39871963]
